Organism: Homo sapiens
Source: Harmonizome dataset HMDB Metabolites of Enzymes
Set type: metabolite
Association: protein-metabolite associations by manual literature curation
Measurement: association by literature curation

Genes (34):
APOA1, APOA4, APOA5, APOB, APOC3, APOE, CD36, CEL, CES1, CETP, CPT1A, CPT1B, CPT2, DGAT1, DGAT2, LIPA, LIPC, LIPE, LIPF, LIPG, LPL, MGLL, MOGAT1, MOGAT2, MOGAT3,
MTTP, P4HB, PLB1, PNLIP, PNLIPRP1, PNLIPRP2, PNPLA3, PNPLA4, SLC27A1

Gene set: TG(24:1(15Z)/20:4(5Z,8Z,11Z,14Z)/22:5(7Z,10Z,13Z,16Z,19Z))
Link: http://www.hmdb.ca/metabolites/HMDB52234
